Compound: PD119675
Species: Homo sapiens
Database: Probes & Drugs

Targets (5):
- CYP3A4 (cytochrome P450 family 3 subfamily A member 4): biochemical pActivity 5.0
- LMNA (lamin A/C): biochemical pActivity 5.5
- CYP2D6 (cytochrome P450 family 2 subfamily D member 6 (gene/pseudogene)): biochemical pActivity 6.8
- CYP2C19 (cytochrome P450 family 2 subfamily C member 19): biochemical pActivity 5.3
- CYP1A2 (cytochrome P450 family 1 subfamily A member 2): biochemical pActivity 5.4
